Relations of Saccharomyces cerevisiae MNS1 in curated interaction databases, through Pathway Commons

MNS1 interacts with NAB2 (BioGRID) [PMID 19840948]; RER1 (BioGRID) [PMID 11792827]; TRM2 (IntAct) [PMID 16554755].